Relations of Homo sapiens FBXO36 in MSigDB transcription factor motif sets, through Pathway Commons

FBXO36 has its expression controlled by AHR; EGR1; EGR2; EGR3; ELF2; ELK1; ETS1; FOXJ1; GABPA; GABPB2; GTF2A1; GTF2A2; MAZ; NFE2L1; PAX2; PAX4; PITX2; REPIN1; RREB1; SP1; SREBF1; TAL1; TCF4; VDR.